# Genomic newborn screening: ICoNS

Organism: Homo sapiens
Source: PanelApp Australia gene panels (green: diagnostic grade; amber: borderline; red: low evidence)

Genes on the panel (30):
- F9 (coagulation factor IX): green, (x-linked; Haemophilia B, MIM# 306900) PMID:20301668 PMID:32809627
- CD3D (CD3 delta subunit of T-cell receptor complex): green, (biallelic; primary immunodeficiency; life-threatening infections: recurrent bacterial/viral/ fungal infections)
- ALDH7A1 (aldehyde dehydrogenase 7 family member A1): green, (biallelic; Epilepsy, pyridoxine-dependent, MIM#266100) PMID:33200442
- LHX3 (LIM homeobox 3): green, (biallelic; Pituitary hormone deficiency, combined, 3 (MIM#221750))
- ABCC8 (ATP binding cassette subfamily C member 8): amber, (monoallelic; Diabetes mellitus, permanent neonatal 3 MIM# 618857) PMID:32027066
- ACADVL (acyl-CoA dehydrogenase very long chain): green, (biallelic; VLCAD deficiency	MIM#201475) PMID:32885845
- ACADM (acyl-CoA dehydrogenase medium chain): green, (biallelic; Acyl-CoA dehydrogenase, medium chain, deficiency of	MIM# 201450)
- BCKDHA (branched chain keto acid dehydrogenase E1 subunit alpha): green, (biallelic; Maple syrup urine disease, type Ia, MIM# 248600)
- RPS17 (ribosomal protein S17): green, (monoallelic; Diamond-Blackfan anemia 4) PMID:20301769
- CYP21A2 (cytochrome P450 family 21 subfamily A member 2): amber, (biallelic; CYP21A2 Adrenal hyperplasia, congenital, due to 21-hydroxylase deficiency)
- SLC25A13 (solute carrier family 25 member 13): red, (biallelic; Citrullinemia, type II, neonatal-onset, MIM# 605814)
- AK2 (adenylate kinase 2): red, (biallelic)
- MYH7 (myosin heavy chain 7): amber, (both monoallelic and biallelic; Cardiomyopathy, dilated, 1S; Cardiomyopathy, hypertrophic, 1)
- BCKDHB (branched chain keto acid dehydrogenase E1 subunit beta): green, (biallelic; Maple syrup urine disease, type Ib, MIM# 248600)
- RPS26 (ribosomal protein S26): green, (monoallelic; Diamond-Blackfan anemia 10)
- TCN2 (transcobalamin 2): green, (biallelic; Transcobalamin II deficiency, MIM#275350)
- ARSB (arylsulfatase B): green, (biallelic; Mucopolysaccharidosis VI (MPS6, MIM# 253200)
- RPL11 (ribosomal protein L11): green, (monoallelic; Diamond-Blackfan anemia 7)
- GLA (galactosidase alpha): amber, (x-linked; Fabry disease (MIM 301500); Fabry disease, cardiac variant (MIM 301500)) PMID:28613767 PMID:37259462
- RPL5 (ribosomal protein L5): green, (monoallelic; Diamond-Blackfan anemia 6) PMID:19773262
- ZAP70 (zeta chain of T cell receptor associated protein kinase 70): green, (biallelic; Immunodeficiency MIM#176947) PMID:32579701
- GAMT (guanidinoacetate N-methyltransferase): green, (biallelic; Creberal creatine deficiency syndrome 2 (MIM 612736)) PMID:36856349 PMID:28055022
- RPS19 (ribosomal protein S19): green, (monoallelic; Diamond-Blackfan Anemia) PMID:20301769 PMID:30503522
- ALPL (alkaline phosphatase, biomineralization associated): green, (biallelic)
- GALK1 (galactokinase 1): green, (biallelic; Galactokinase deficiency with cataracts MIM#230200) PMID:32807972
- CBS (cystathionine beta-synthase): green, (biallelic; Homocystinuria, B6-responsive and nonresponsive types MIM#236200) PMID:27778219
- KCNJ11 (potassium inwardly rectifying channel subfamily J member 11): amber, (both monoallelic and biallelic; Diabetes mellitus, transient neonatal, 3 610582 Diabetes, permanent neonatal, with or without neurologic features 606176 Hyperinsulinemic hypoglycemia, familial)
- PAH (phenylalanine hydroxylase): green, (biallelic; Phenylketonuria MIM#261600) PMID:40378670
- RPS24 (ribosomal protein S24): green, (monoallelic; Diamond-blackfan anemia 3)
- ACAT1 (acetyl-CoA acetyltransferase 1): red, (biallelic; Alpha-methylacetoacetic aciduria, MIM#203750; Beta-ketothiolase deficiency MONDO:0008760)

Parent terms: is a Screening
